Organism: Homo sapiens
Source: Harmonizome dataset DisGeNET Gene-Phenotype Associations
Set type: phenotype
Association: gene-phenotype associations curated from genetic association studies
Measurement: genetic association by data aggregation from genome-wide association and other genetic association studies

Genes (496):
HMBS, MYLK2, PIK3C2B, DGKB, PKD1, CHURC1-FNTB, ATP2A1, ABHD5, MGMT, ADAMTSL3, TMEM165, ANK3, HHIP, TRIM33, CDH13, LITAF, VEGFC, CORO7, DSTYK, SCGB1A1, AFF3, STAB1, KLF13, CYP19A1, ZCCHC10,
STC2, SHMT1, FAM3C, GRB10, CNTN2, HTT, KCNN3, TIMP2, TRAF3, PROX1, RSBN1L, HMGXB4, PDZRN4, CPEB4, FOXC1, RAPSN, SDCCAG8, DIS3L2, FAM13A, SIK3, PRUNE2, PHC1, WNK1, SEMA3B, MTFR1L,
CUX1, VEGFB, GNL3, SCN2A, ITGBL1, CALCR, AHNAK, CDADC1, RORA, MICOS10-NBL1, MC4R, ABCC8, CRHR1, AP3D1, COBLL1, WWP2, EYA1, APOLD1, MN1, NRP1, RFLNA, NUP205, COL4A2, ARFGEF1, RAB26,
COL15A1, HSD17B6, ZHX3, TTC12, TSPAN9, GIPR, ZMYM4, MCC, PCSK5, TNRC6B, PURG, DNAH10, SCN4A, FAM53A, ADAMTS9, HOXA11, CABLES1, ADAMTS10, UBN1, DOT1L, LMX1A, MEF2A, SLCO3A1, RERE, ATXN7L1,
OPRL1, COL5A1, ADORA1, MYO3B, LINC02210-CRHR1, MYH11, NRIP3, PBX1, WDR5, RAB11B, MACROD1, NUP85, ANAPC10, DNASE1L3, TRIM66, P4HTM, SLC13A3, ROBO1, IL20RB, NPR3, PLCB3, TCF7L2, SH3PXD2B, MED27, RREB1,
KIAA1328, CPEB3, SHBG, TBX15, ARID4A, STON1-GTF2A1L, ABCA1, WSCD2, CPA1, PPL, CD34, PTPRG, TCEA2, ZNRF3, STAT5B, ABCB9, DNAH17, KLHL32, CCND1, TET2, PLIN4, SLC39A8, RMC1, RFX4, CRADD,
PRUNE1, PTK7, PBRM1, ZNF568, ITGB8, BCL2L11, PIP4K2B, FFAR4, PAPPA2, ZDHHC12, MNS1, ANKS1B, EPHB1, JCAD, RAPGEF3, ZNHIT3, DCP1B, PALM2AKAP2, L3MBTL3, COL9A3, STK24, POU5F1B, PDE5A, SCAI, RASIP1,
SMAD6, MAML3, NISCH, VPS11, RBM6, ZMIZ1, RSRC1, ARID5B, CCDC71L, DYM, TLCD2, HIP1R, IL17RD, MPPED2, CORO7-PAM16, PLXND1, FLRT1, HOXC6, RSPO3, MYOZ2, BCKDHB, TMEM63C, DPP7, CAPRIN2, INS-IGF2,
GTF2B, TAOK2, TCEA3, ANKRD28, ANGPTL8, MAPKBP1, LPL, NAV3, ATXN2, CFTR, DGLUCY, DLG1, QTRT1, PPP2R5A, DOCK6, TBX18, SIPA1, MEIS2, PHLDB2, LAMB1, PLD1, PHTF2, TWIST2, LONRF2, SMAD3,
COL6A2, TTC28, NDST1, ADCY5, DGKG, PCNX1, ZFAT, C1QTNF3, QPCTL, ABLIM3, CRTC1, OPCML, RBPJ, IRX1, PIGC, LGR4, MMP16, DCST2, WNT2, FOXO3, SCEL, RRAS2, CNTLN, REEP3, EYA4,
DPYD, FTO, BMP2, CAND2, PRR5L, PPP3R1, TBC1D22A, MYO9B, PLCE1, CCDC92, CPED1, C14orf39, MICOS10, NPAS2, ACVR1C, BTNL2, AFG2A, MEGF8, CYBRD1, DLEU7, LRRC36, USP3, LRMDA, FOXA3, EPB41L4B,
COL4A1, ZNF268, TTC39A, CFAP65, BBX, TOP1, ITGA7, CIITA, KCNJ6, NUDT18, MLLT10, PNPLA2, PPP2R1B, FN1, CSK, UQCC1, AP3B1, TM6SF2, PGPEP1, LAMA4, NBL1, NSD1, TRAIP, LHCGR, HNRNPR,
DNAJC27, MLXIPL, IGF2BP2, ATG7, SLC38A9, IQCN, ELOVL4, APOE, NR5A2, FGF2, CDKAL1, ADAM17, JMJD1C, ITGA11, CNTN5, IGF1R, CMIP, KLHL29, RAD51, JAZF1, TFAP2B, SBF2, MAST4, GRB2, PRIM1,
EZH1, RUNX1, DAG1, PEPD, IQCH, KCNJ12, ACOXL, DMXL2, UBE2G1, RETREG3, COL14A1, COL24A1, MAPT, TNFAIP8, WARS2, KIF9, BDNF, CREB3L3, CDC42EP3, SLC22A3, BIRC6, FGF1, YTHDC2, WDR35, IPO8,
LINGO2, ZNF423, ECE1, ITGA9, PATJ, LTBP2, CPNE4, REEP2, CAMKK2, TAOK1, HOXC4, FOXK2, ARHGEF26, CCDC12, HCN4, SRPK2, MEIS1, BBS4, TEX10, RNF157, AGBL4, CUEDC1, MPRIP, PDCD6IP, HMGB1,
RBMS1, PAQR7, KCNJ15, SLC43A1, PAM, CUL9, RIC8B, CLOCK, HECTD4, MECOM, EYA2, RNF123, DLC1, GSE1, BTD, ADH1B, SETBP1, HLA-C, NID2, ADORA2B, TBX10, DNM3, EPC1, SH2B1, RNF185,
TRIM8, TRIP12, SGCD, FGFR1, BPTF, C11orf24, DPP4, ASTN2, PRDM16, TSHZ2, ARL15, DTX1, NCAM1, COL11A1, NRXN3, SCUBE2, SEMA3D, NPC1, CLDN7, SNX10, GDF5, RFX7, BMAL2, TNFRSF9, RAD51B,
CADPS, PDGFC, ILRUN, PNKD, YEATS2, PDE8B, ZZEF1, CCDC146, C8orf34, DGKQ, SYTL2, TMEM219, FNDC3B, COL8A1, ASZ1, IGFBP3, INSR, C6orf58, INKA2, PIAS4, AMPD3, GRIN2B, HSPA4, AIFM2, SRGAP3,
ARHGAP21, PML, DNAJA3, TNRC6A, DLG2, ADAMTS6, VASN, SMG6, STX7, PPP2R3A, VGLL3, GPC6, EFR3B, RAB15, NID1, CD79B, CYP21A2, IFT122, BCL2, SLC66A3, WNT4, CLEC16A, TOMM40, MAP3K3, LOXL1,
PSME3, CCDC171, TRIP11, TEX9, ATP2B1, MYEOV, THADA, CALCRL, TRMT11, RBL2, WT1, CADM2, PGC, PEMT, FAM168A, EBF2, C1QTNF7, MRAS, VRK2, FKBP4, CEP192

Set: Waist-Hip Ratio
The waist circumference measurement divided by the hip circumference measurement. For both men and women, a waist-to-hip ratio (WHR) of 1.0 or higher is considered at risk for undesirable health consequences, such as heart disease and ailments associated with OVERWEIGHT. A healthy WHR is 0.90 or less for men, and 0.80 or less for women. (National Center for Chronic Disease Prevention and Health Promotion, 2004) (Experimental Factor Ontology, EFO_0004343)
Link: https://www.disgenet.org/browser/0/1/0/C0205682
